# congenital bilateral absence of vas deferens

Organism: Homo sapiens
Source: Alliance of Genome Resources disease annotations
Evidence codes: IAGP association of genotype and phenotype; IEA electronic annotation

A male infertility that is characterized by bilateral absence of the vas deferens resulting in obstroctive azoospermia and male infertility.

Associated genes (1):
- CFTR (CF transmembrane conductance regulator): implicated, IAGP PMID:11119745; IAGP PMID:10653141 | implicated via orthology, IEA based on Cftr (Rno)

Further genes annotated to more specific terms (1):
ADGRG2

Identifier: DOID:0111862
Synonyms: absence of vas deferens; absent vasa; CAVD; CBAVD; congenital absence of vas deferens; congenital aplasia of vas deferens
Parent terms: is a X-linked monogenic disease; is a physical disorder; is a azoospermia
Child terms with annotated genes: X-linked congenital bilateral absence of vas deferens (1); autosomal recessive congenital bilateral absence of vas deferens (1)
